Set: TG(20:1(11Z)/22:5(4Z,7Z,10Z,13Z,16Z)/18:3(9Z,12Z,15Z))
Species: Homo sapiens
Database: Harmonizome dataset HMDB Metabolites of Enzymes
Link: http://www.hmdb.ca/metabolites/HMDB50730
Set type: metabolite
Association: protein-metabolite associations by manual literature curation
Measurement: association by literature curation

Genes (34):
APOA1, APOA4, APOA5, APOB, APOC3, APOE, CD36, CEL, CES1, CETP, CPT1A, CPT1B, CPT2, DGAT1, DGAT2, LIPA, LIPC, LIPE, LIPF, LIPG, LPL, MGLL, MOGAT1, MOGAT2, MOGAT3,
MTTP, P4HB, PLB1, PNLIP, PNLIPRP1, PNLIPRP2, PNPLA3, PNPLA4, SLC27A1
